Gene list: HP_RENAL_TUBULAR_ACIDOSIS
Species: Homo sapiens
Database: MSigDB 2026.2.Hs, Human Phenotype Ontology
Description: Renal tubular acidosis. Acidosis owing to malfunction of the kidney tubules with accumulation of metabolic acids and hyperchloremia, potentially leading to complications including hypokalemia, hypercalcinuria, nephrolithiasis and nephrocalcinosis. [https://orcid.org/0000-0002-0736-9199]
Exact source: HP:0001947

Members (58):
EHHADH, RRM2B, PHKB, EPG5, TACO1, PC, PHKG2, CPT1A, ALDOB, SCO2, CTNS, CLCNKB, NDUFAF6, FLNA, SURF1, RMND1, SLC7A7, JAG1, FASTKD2, SLC12A3, TAOK1, MT-TN, VPS33B, MT-ATP8, PHKA2,
NADK2, UQCC2, ATP6V1B1, SCO1, NOTCH2, CA2, PIGA, SLC4A4, GATA3, MT-TL1, COA8, MT-TS1, IVD, COX15, POLRMT, KYNU, SLC4A1, SLC2A2, CAD, FBXL4, IARS2, GATM, COX6B1, CLDN16, HNF1B,
BCS1L, HNF4A, SLC34A1, ATP6V0A4, OCRL, VIPAS39, COX10, FAH
